Organism: Rattus norvegicus
Source: Gene Ontology annotations
Aspect: biological process
Evidence codes: IBA biological aspect of ancestor; ISO sequence orthology; ISS sequence or structural similarity

Genes annotated directly (1):
- Zp3 (zona pellucida glycoprotein 3): involved in, ISS; IBA; ISO

Further genes annotated to more specific terms (1):
- Ihh (Indian hedgehog signaling molecule)

GO term: egg coat formation
Construction of an egg coat, a specialized extracellular matrix that surrounds the ovum of animals. The egg coat provides structural support and can play an essential role in oogenesis, fertilization and early development.
Identifier: GO:0035803
Parent terms: is a cellular process involved in reproduction in multicellular organism; part of oogenesis
Child terms with annotated genes: vitelline membrane formation (1)
